Organism: Saccharomyces cerevisiae S288C
Source: Gene Ontology annotations
Aspect: molecular function
Evidence codes: IBA biological aspect of ancestor; IEA electronic annotation

Genes annotated directly (1):
- YFR018C (uncharacterized protein): enables, IEA; IBA

GO term: glutaminyl-peptide cyclotransferase activity
Catalysis of the reaction: N-terminal L-glutaminyl-[peptide] = N-terminal 5-oxo-L-prolyl-[peptide] + NH4+.
Identifier: GO:0016603
Parent terms: is a aminoacyltransferase activity; is a catalytic activity, acting on a protein
